GO term: L-arginine transmembrane transport
Species: Homo sapiens
Database: Gene Ontology annotations
Description: The directed movement of L-arginine across a membrane.
Identifier: GO:1903826
Parent terms: is a L-alpha-amino acid transmembrane transport; is a basic amino acid transmembrane transport
Child terms with annotated genes: L-arginine import across plasma membrane (5)
Aspect: biological process
Evidence codes: IBA biological aspect of ancestor; IDA direct assay; IEA electronic annotation; IMP mutant phenotype

Genes annotated directly (14):
- SLC7A9 (solute carrier family 7 member 9): involved in, IEA
- SLC25A15 (solute carrier family 25 member 15): involved in, IDA PMID:12807890
- SLC7A2 (solute carrier family 7 member 2): involved in, IDA PMID:9174363; IEA
- SLC38A9 (solute carrier family 38 member 9): involved in, IDA PMID:25567906
- SLC66A1LP (solute carrier family 66 member 1 like, pseudogene): involved in, IBA
- SLC25A2 (solute carrier family 25 member 2): involved in, IDA PMID:26403849
- SLC66A1 (solute carrier family 66 member 1): involved in, IDA PMID:22822152; IDA PMID:34344826; IBA
- SLC25A29 (solute carrier family 25 member 29): involved in, IDA PMID:24652292
- SLC7A6 (solute carrier family 7 member 6): involved in, IDA PMID:10903140; IDA PMID:11311135; IDA PMID:15756301; IDA PMID:16785209; 2 more
- TMEM44 (transmembrane protein 44): involved in, IBA
- SLC38A4 (solute carrier family 38 member 4): involved in, IEA
- CLN3 (CLN3 lysosomal/endosomal transmembrane protein, battenin): involved in, IDA PMID:16251196
- SLC7A7 (solute carrier family 7 member 7): involved in, IDA PMID:9829974; IEA
- SLC7A1 (solute carrier family 7 member 1): involved in, IMP (occurs in T cell; has target start location external side of plasma membrane; has target end location cytoplasmic side of plasma membrane) PMID:26449889; IDA PMID:9174363

Further genes annotated to more specific terms (3):
- SLC7A3 (solute carrier family 7 member 3)
- SLC47A1 (solute carrier family 47 member 1)
- SLC22A2 (solute carrier family 22 member 2)
